Gene list: APC:Cdc20 mediated degradation of cell cycle proteins prior to satisfation of the cell cycle checkpoint
Species: Homo sapiens
Database: Harmonizome dataset Reactome Pathways
Link: http://www.reactome.org/PathwayBrowser/#/R-HSA-179419
Set type: pathway
Association: protein-pathway associations from curated pathways
Measurement: association by literature curation

Genes (70):
ANAPC7, ANAPC1, PSMB7, CDC27, PSMD4, PSMC4, PSMD3, PSME1, PSMD14, PSMA1, PSMF1, PSMD7, PSMA7, CDC20, PSMD12, NEK2, PSMC1, PSMB1, RPS27A, UBE2E1, BUB3, PSMD10, PSMA2, PSMC5, PSMA5,
PSMB10, PSMC6, PSMA8, CCNA2, PSMD5, MAD2L1, PSMA6, PSMB11, PSMC3, UBE2D1, CDC23, ANAPC11, PSMA3, UBB, PSMB6, PSMD9, PSMD13, PSMD11, ANAPC10, CCNA1, PSMB8, PSME4, PSMD8, PSMB3, PSMA4,
PSMB2, ANAPC2, PSMC2, CDC16, ANAPC4, PSME3, PSMD1, PSMD2, BUB1B, PSMB4, UBC, PSME2, UBA52, CDK1, PSMB9, UBE2C, ANAPC5, PSMB5, CDC26, PSMD6
